MP_ENHANCED_SKELETAL_MUSCLE_REGENERATION
Mus musculus, MSigDB 2026.2.Mm, Mammalian Phenotype Ontology

increase in the renewal, repair, and/or regrowth of skeletal muscle tissue following injury or disease

Exact source: MP:0031318

Members (14):
Asnsd1, Capn6, Cd163, Col15a1, Creb1, Dmpk, Elmo2, Gjd4, Gt(ROSA)26Sor, Lama2, Myoz1, Pfkm, Stim1, Tmem182
